# camp catabolic process

Organism: Homo sapiens
Source: Harmonizome dataset GO Biological Process Annotations 2015
Set type: biological process

The chemical reactions and pathways resulting in the breakdown of the nucleotide cAMP (cyclic AMP, adenosine 3',5'-cyclophosphate). (Gene Ontology, GO_0006198)

Genes (15):
PDE4B PDE11A PDE8A PDE4A PDE4C PDE3B PDE2A PDE4D PDE3A PDE7B PDE7A PDE8B PDE1A PDE10A PDE1B

Link: http://amigo.geneontology.org/amigo/term/GO:0006198
